Relations of Homo sapiens DAP3 in MSigDB transcription factor motif sets, through Pathway Commons

DAP3 has its expression controlled by ETS2; HNF4A; IL10; IRF2; MEIS1; MYB; RELA; SP1; TFDP1; TGIF1; YY1.